# USF1

Organism: Homo sapiens
Source: miEAA, TransmiR Transcription factors precursor

microRNAs (582):
hsa-mir-1293, hsa-mir-483, hsa-mir-6787, hsa-mir-5700, hsa-mir-1292, hsa-mir-548aw, hsa-mir-378a, hsa-mir-4476, hsa-mir-145, hsa-mir-577, hsa-mir-181b-2, hsa-mir-6749, hsa-mir-30c-1, hsa-mir-548e, hsa-mir-6816, hsa-mir-6849, hsa-mir-6810, hsa-mir-6504, hsa-mir-6835, hsa-mir-3680-2, hsa-mir-3153, hsa-mir-106b, hsa-mir-548aq, hsa-mir-199a-1, hsa-mir-9-1,
hsa-mir-339, hsa-mir-1253, hsa-mir-4781, hsa-mir-4657, hsa-mir-500b, hsa-mir-605, hsa-mir-1245a, hsa-mir-199b, hsa-mir-595, hsa-mir-5189, hsa-mir-4421, hsa-mir-6512, hsa-mir-548am, hsa-mir-3155a, hsa-mir-4296, hsa-mir-4661, hsa-mir-548c, hsa-mir-188, hsa-mir-1287, hsa-mir-4714, hsa-mir-3137, hsa-mir-4522, hsa-mir-6794, hsa-mir-6759, hsa-mir-9-2,
hsa-mir-10a, hsa-mir-611, hsa-mir-3675, hsa-mir-429, hsa-mir-10b, hsa-mir-18b, hsa-mir-4444-1, hsa-mir-921, hsa-mir-664b, hsa-mir-30b, hsa-mir-3193, hsa-mir-6754, hsa-mir-4496, hsa-mir-153-1, hsa-mir-6778, hsa-mir-4726, hsa-mir-2909, hsa-mir-4641, hsa-mir-10525, hsa-mir-5094, hsa-mir-5692c-2, hsa-mir-5009, hsa-mir-4504, hsa-mir-6798, hsa-mir-632,
hsa-mir-6745, hsa-mir-6822, hsa-mir-3912, hsa-mir-550b-1, hsa-mir-4422, hsa-mir-12120, hsa-mir-3618, hsa-mir-548z, hsa-mir-5047, hsa-mir-6809, hsa-mir-5089, hsa-mir-1322, hsa-mir-3117, hsa-mir-200a, hsa-mir-4506, hsa-mir-25, hsa-mir-8066, hsa-mir-7106, hsa-mir-148a, hsa-mir-7976, hsa-mir-1278, hsa-mir-6825, hsa-mir-3177, hsa-mir-600, hsa-mir-550a-3,
hsa-mir-6070, hsa-mir-4651, hsa-mir-4648, hsa-mir-107, hsa-mir-101-1, hsa-mir-30d, hsa-mir-6796, hsa-mir-548bb, hsa-mir-4710, hsa-mir-6806, hsa-mir-548f-3, hsa-mir-12136, hsa-mir-16-1, hsa-mir-4665, hsa-mir-6878, hsa-mir-6728, hsa-mir-4723, hsa-mir-6780a, hsa-mir-636, hsa-mir-6829, hsa-mir-3065, hsa-mir-211, hsa-mir-5092, hsa-mir-1207, hsa-mir-181a-2,
hsa-mir-363, hsa-mir-8072, hsa-mir-615, hsa-mir-4742, hsa-mir-3180-1, hsa-mir-362, hsa-mir-3611, hsa-mir-3926-1, hsa-mir-27a, hsa-let-7a-2, hsa-mir-4727, hsa-mir-619, hsa-mir-877, hsa-mir-4274, hsa-mir-6513, hsa-mir-4420, hsa-mir-132, hsa-mir-6844, hsa-mir-3178, hsa-mir-548s, hsa-mir-3939, hsa-mir-6813, hsa-mir-4440, hsa-mir-484, hsa-mir-3659,
hsa-mir-151a, hsa-mir-7705, hsa-mir-4761, hsa-mir-548al, hsa-mir-663a, hsa-mir-6758, hsa-mir-4441, hsa-mir-4515, hsa-mir-665, hsa-mir-3680-1, hsa-mir-642a, hsa-mir-6858, hsa-mir-1224, hsa-mir-629, hsa-mir-6131, hsa-mir-1303, hsa-mir-4757, hsa-mir-6741, hsa-mir-6861, hsa-mir-4436b-2, hsa-mir-6762, hsa-mir-6766, hsa-mir-6779, hsa-mir-1234, hsa-mir-4276,
hsa-mir-4799, hsa-mir-6511a-1, hsa-mir-548h-1, hsa-mir-635, hsa-mir-6782, hsa-mir-6859-4, hsa-mir-6866, hsa-mir-5690, hsa-mir-933, hsa-mir-221, hsa-mir-4644, hsa-mir-4775, hsa-mir-606, hsa-mir-7112, hsa-mir-23a, hsa-mir-4749, hsa-mir-6081, hsa-mir-6847, hsa-mir-148b, hsa-mir-5001, hsa-mir-4444-2, hsa-mir-6731, hsa-mir-6073, hsa-mir-8059, hsa-mir-7110,
hsa-mir-7107, hsa-mir-6803, hsa-mir-4774, hsa-let-7c, hsa-mir-3142, hsa-mir-1304, hsa-mir-6818, hsa-mir-1184-1, hsa-mir-3115, hsa-mir-22, hsa-mir-3652, hsa-mir-2467, hsa-mir-1260b, hsa-mir-142, hsa-mir-6719, hsa-mir-6859-1, hsa-mir-4425, hsa-mir-4505, hsa-mir-5695, hsa-mir-4471, hsa-mir-324, hsa-mir-6771, hsa-mir-6737, hsa-mir-99a, hsa-mir-15a,
hsa-mir-27b, hsa-mir-128-2, hsa-mir-214, hsa-mir-6500, hsa-mir-6879, hsa-mir-4738, hsa-mir-5192, hsa-mir-12127, hsa-mir-6770-3, hsa-mir-4512, hsa-mir-378d-2, hsa-mir-4743, hsa-mir-200b, hsa-mir-9986, hsa-mir-3909, hsa-mir-4680, hsa-mir-6729, hsa-mir-6859-3, hsa-mir-3198-2, hsa-mir-33b, hsa-mir-3919, hsa-mir-4660, hsa-mir-4508, hsa-mir-196b, hsa-mir-4479,
hsa-mir-1256, hsa-mir-12126, hsa-mir-3654, hsa-mir-4531, hsa-mir-3191, hsa-mir-8075, hsa-mir-6068, hsa-mir-3605, hsa-mir-6770-1, hsa-mir-7162, hsa-mir-2681, hsa-mir-5010, hsa-mir-4252, hsa-mir-2115, hsa-mir-4669, hsa-mir-5093, hsa-mir-550a-1, hsa-mir-637, hsa-mir-6781, hsa-mir-647, hsa-mir-4750, hsa-mir-93, hsa-mir-664a, hsa-mir-126, hsa-mir-1245b,
hsa-mir-8082, hsa-mir-12128, hsa-mir-10395, hsa-mir-502, hsa-mir-5582, hsa-mir-6132, hsa-mir-337, hsa-mir-4771-2, hsa-mir-3180-3, hsa-mir-4777, hsa-mir-5698, hsa-mir-581, hsa-mir-8085, hsa-mir-10400, hsa-mir-30e, hsa-mir-4658, hsa-mir-7150, hsa-mir-550b-2, hsa-mir-6755, hsa-mir-4463, hsa-mir-6727, hsa-mir-6125, hsa-mir-26b, hsa-mir-32, hsa-mir-4534,
hsa-mir-26a-2, hsa-mir-4699, hsa-mir-4695, hsa-mir-6776, hsa-mir-7850, hsa-mir-24-2, hsa-mir-34a, hsa-mir-762, hsa-mir-1281, hsa-mir-6774, hsa-mir-4535, hsa-mir-6833, hsa-mir-4278, hsa-mir-548t, hsa-mir-3907, hsa-mir-12130, hsa-mir-342, hsa-mir-7109, hsa-mir-335, hsa-mir-1290, hsa-mir-4316, hsa-mir-6811, hsa-mir-135b, hsa-mir-601, hsa-mir-5090,
hsa-mir-3927, hsa-mir-12122, hsa-mir-1255a, hsa-mir-564, hsa-mir-320e, hsa-mir-4760, hsa-mir-212, hsa-mir-548l, hsa-mir-5697, hsa-mir-6773, hsa-mir-361, hsa-mir-3154, hsa-mir-6726, hsa-mir-6871, hsa-mir-3150a, hsa-mir-612, hsa-mir-3146, hsa-mir-588, hsa-mir-6784, hsa-mir-2277, hsa-mir-103a-1, hsa-mir-634, hsa-mir-4747, hsa-mir-4803, hsa-mir-4709,
hsa-mir-4263, hsa-mir-7111, hsa-mir-140, hsa-mir-423, hsa-mir-532, hsa-mir-23b, hsa-mir-548h-3, hsa-mir-3678, hsa-mir-6875, hsa-mir-6877, hsa-mir-500a, hsa-mir-4449, hsa-mir-639, hsa-mir-5187, hsa-mir-4527, hsa-mir-338, hsa-mir-8077, hsa-mir-12115, hsa-mir-103a-2, hsa-mir-660, hsa-mir-186, hsa-mir-4511, hsa-mir-6516, hsa-mir-3121, hsa-mir-7114,
hsa-mir-4740, hsa-mir-3648-2, hsa-mir-3928, hsa-mir-1286, hsa-mir-1226, hsa-mir-3180-4, hsa-mir-4482, hsa-mir-648, hsa-mir-181b-1, hsa-mir-6742, hsa-mir-4457, hsa-mir-548h-2, hsa-mir-6080, hsa-mir-3064, hsa-mir-3184, hsa-mir-24-1, hsa-mir-6804, hsa-mir-598, hsa-mir-320a, hsa-mir-6124, hsa-mir-1296, hsa-mir-6733, hsa-mir-761, hsa-mir-106a, hsa-mir-10392,
hsa-mir-6882, hsa-mir-3180-2, hsa-mir-4685, hsa-mir-451b, hsa-mir-548at, hsa-mir-4635, hsa-mir-5088, hsa-mir-3183, hsa-mir-4659a, hsa-mir-4526, hsa-mir-6828, hsa-mir-558, hsa-mir-3917, hsa-mir-3649, hsa-mir-548au, hsa-mir-1243, hsa-mir-8055, hsa-mir-92a-2, hsa-mir-4764, hsa-mir-4467, hsa-mir-4729, hsa-mir-548v, hsa-mir-4448, hsa-mir-4800, hsa-mir-6856,
hsa-mir-4692, hsa-mir-1181, hsa-mir-6511b-2, hsa-mir-3150b, hsa-mir-138-1, hsa-mir-4317, hsa-mir-125b-2, hsa-mir-9-3, hsa-mir-759, hsa-mir-590, hsa-mir-19b-2, hsa-mir-6757, hsa-mir-3198-1, hsa-mir-6760, hsa-mir-3175, hsa-mir-4485, hsa-mir-185, hsa-mir-6862-2, hsa-mir-3614, hsa-mir-181a-1, hsa-mir-3663, hsa-mir-4797, hsa-mir-4495, hsa-mir-345, hsa-mir-222,
hsa-mir-501, hsa-mir-4260, hsa-mir-4721, hsa-mir-1268b, hsa-mir-4530, hsa-mir-591, hsa-mir-620, hsa-mir-3613, hsa-mir-4637, hsa-mir-614, hsa-mir-4647, hsa-mir-4664, hsa-mir-1244-1, hsa-mir-4540, hsa-mir-6721, hsa-mir-5091, hsa-mir-4802, hsa-mir-1302-10, hsa-mir-4666a, hsa-mir-10396a, hsa-mir-10394, hsa-mir-4428, hsa-mir-3132, hsa-mir-4426, hsa-mir-4653,
hsa-mir-5193, hsa-mir-1262, hsa-mir-4284, hsa-mir-1289-1, hsa-mir-6821, hsa-mir-3143, hsa-mir-6502, hsa-mir-1537, hsa-mir-551a, hsa-mir-580, hsa-mir-5087, hsa-mir-3196, hsa-mir-4754, hsa-mir-6083, hsa-mir-6750, hsa-mir-6802, hsa-mir-548u, hsa-mir-6851, hsa-mir-5008, hsa-mir-4460, hsa-mir-1229, hsa-mir-1288, hsa-mir-3671, hsa-mir-770, hsa-mir-4295,
hsa-mir-6831, hsa-mir-4795, hsa-mir-181c, hsa-mir-3162, hsa-mir-7161, hsa-mir-661, hsa-mir-4768, hsa-mir-346, hsa-mir-6893, hsa-mir-146b, hsa-mir-3122, hsa-mir-181d, hsa-let-7i, hsa-mir-4745, hsa-mir-6772, hsa-mir-6509, hsa-mir-6801, hsa-mir-1238, hsa-mir-3163, hsa-mir-4758, hsa-mir-10398, hsa-mir-3940, hsa-mir-101-2, hsa-mir-4720, hsa-mir-4744,
hsa-mir-6506, hsa-mir-1343, hsa-mir-146a, hsa-mir-20b, hsa-mir-7854, hsa-mir-6836, hsa-mir-3651, hsa-mir-6752, hsa-mir-939, hsa-mir-143, hsa-mir-550a-2, hsa-mir-6133, hsa-mir-5003, hsa-mir-6084, hsa-mir-1302-2, hsa-mir-6795, hsa-mir-670, hsa-mir-1252, hsa-mir-4793, hsa-mir-616, hsa-mir-3127, hsa-mir-6820, hsa-mir-4470, hsa-mir-6883, hsa-mir-548ar,
hsa-mir-3130-2, hsa-mir-1306, hsa-mir-3128, hsa-mir-6515, hsa-mir-3120, hsa-mir-562, hsa-mir-5004, hsa-mir-4320, hsa-mir-1914, hsa-mir-4256, hsa-mir-4706, hsa-mir-6855, hsa-mir-4716, hsa-mir-4255, hsa-mir-548k, hsa-mir-2278, hsa-mir-499a, hsa-mir-657, hsa-mir-3658, hsa-mir-922, hsa-mir-4667, hsa-mir-4766, hsa-mir-7704, hsa-mir-1302-11, hsa-mir-3174,
hsa-mir-7844, hsa-mir-6791, hsa-mir-4519, hsa-mir-10399, hsa-mir-4705, hsa-mir-6777, hsa-mir-4514
